RNF135
Homo sapiens, miEAA, miRTarBase mature

microRNAs (17):
- hsa-miR-6849-3p
- hsa-miR-5189-5p
- hsa-miR-1285-3p
- hsa-miR-30d-5p
- hsa-miR-3187-5p
- hsa-miR-939-3p
- hsa-miR-30b-5p
- hsa-miR-30a-5p
- hsa-miR-921
- hsa-miR-6860
- hsa-miR-661
- hsa-miR-30e-5p
- hsa-miR-612
- hsa-miR-3174
- hsa-miR-30c-5p
- hsa-miR-1226-3p
- hsa-miR-4714-3p
